Gene list: SLR21
Species: Homo sapiens
Database: Harmonizome dataset Achilles Cell Line Gene Essentiality Profiles
Description: cell line derived from kidney (Cancer Cell Line Encyclopedia)
Set type: cell line
Association: gene-cell line associations by sensitivity of cell line to gene knockdown
Measurement: relative cell proliferation

Increased fitness (263):
H3-4, KCNJ5-AS1, RYK, CLN8, CYP11A1, PAN3, USP34, AP2S1, OR52L1, ZNF275, SEC24C, ADGRD1, DIAPH2, TFAP4, POLR2B, BARHL1, MAPKBP1, SIRT5, PDCL, HRG, OR7G2, LSAMP, ATP5MC3, ATP6V1B2, PSMD13,
FOXK1, ZMYND11, RANBP1, NXF3, SLC35E4, SRSF7, PLXNB1, ZSCAN10, RNF19B, NME5, ATF2, SASH3, B3GAT2, TRIM26, NSRP1, RARB, ALDH2, ZNF613, PTGES3, XYLT2, AGFG1, ASGR1, PLAAT1, BIRC6, SLC25A20,
NR5A1, RGS19, PLPPR1, MYL12B, FBXW11, CIC, ESX1, RING1, ATP6V0C, ACOT2, LCN15, B4GALNT4, MYH9, WFDC10B, NAE1, COL14A1, B3GNT4, ING2, ARHGAP15, LSM6, MPO, ZNF462, ZNF557, UGT1A5, BRI3,
IMMP2L, PCDHA11, OR2AK2, FLG2, ACACA, MEX3B, CYP21A1P, PDLIM5, SLC30A1, PEX11B, RARA, GH2, ERCC6L, NRG1, CDK19, RNMT, PKHD1, POFUT2, TRAIP, OR51T1, DRD2, RHAG, TFDP2, ATP1A3, IL21,
IFNA2, CYP3A4, AGPAT5, TTK, ADGRF5, AP2M1, GJA3, CLCA1, C8A, SLC23A1, OR2G2, PLA2G4B, NLRP12, PEDS1, TMPRSS4, SSH3, CCT6A, MTMR1, PLPPR2, FLCN, AEBP1, ITGA9, FBN2, NRTN, SSBP4,
LILRA4, LILRP2, DCTN4, PIR, LYPLA1, SCAF11, MGAT2, ACTN4, RASGEF1C, PLPPR3, ADAR, PPP2R5A, EIF2AK2, CNNM4, KCNK10, CTNNBL1, ARAP3, TAOK1, ZNF382, PLPP4, TMPRSS11D, KLF5, LARGE2, GPR107, RAB11FIP3,
MAP2K4, PPID, DEPP1, ACLY, PCDHGB1, PTGR1, RPL22, DYNC1H1, YPEL2, MLKL, SIAE, TP53, IRF8, EBNA1BP2, B4GALT2, SLC2A1, ST6GALNAC6, CDC7, PTPRM, FCGR2C, CD7, CASP14, MYL12A, ZNF791, PDE4DIP,
ZNF334, LDHA, GATA6, ARHGAP17, CLDN8, MRPL37, PLPP1, ZNF623, TNK2, DHPS, SMU1, CYP26A1, GPR32, RABEP1, MEST, EPHA5, LANCL1, HIC1, MAN2A2, THADA, AWAT2, ALDH1B1, CHI3L1, MYL7, USP49,
YEATS4, PGM1, BBX, EEF2, CST2, NCLN, AIPL1, YES1, TMEM94, MRGPRF, MXI1, ECHS1, PLXNB2, COL7A1, CYP21A2, CCNC, SLC29A3, ZNF248, MICU1, TRIP10, WDR54, FBXW4P1, MAP2K3, TRAT1, OR6B3,
DLL3, PADI3, CPN1, ANTXR2, KLHL4, SIN3A, CCNB1, HSPA9, PRF1, SBK1, ROCK2, CYSLTR1, PON1, EIF6, NUP58, SLC16A8, S1PR5, CEBPZ, SLC39A5, ZNF100, TRIM60, SLC1A5, PTPRU, ARHGEF15, PSMD7,
RSPRY1, POLR1F, OR2T12, COL4A2, TNFSF11, EFNA2, PAQR6, CAB39, ATP8B1, ZNF775, PTGIR, CD3G, CDKN1C

Decreased fitness (202):
ZNF322P1 MYH7 FLT1 TIMM8A ABHD11 CELF3 SLC25A33 PPP2R2D GLYR1 ZNF322 NTRK3 PIP4K2C LYRM2 GATAD2A RCOR3 MMP8 SLC4A5 AAK1 ZNF569 PRCP ZP2 STK32C NR2E1 CAPS2 SCRT1
PLCB2 SAP30L EGFL6 FLNB IRX5 VAPA TXNRD1 ARL9 ATXN3 FOXE3 EGLN1 GABPB1 PLEKHG3 GFPT2 CAPN5 KLK12 ANKFY1 OCRL RBKS GSK3B USP9X SUCLG2 POU2F2 LIPM SLC25A4
DPYD AGTRAP ZNF93 IMPA2 ZNF267 TSN EML2 RNF217 HSPA1B IGFBP1 ADRA2A COX7A1 MNAT1 HNF1B CYP2D6 VEZF1 TXNDC15 ITGAV ARSA ZNF860 NDUFB10 TFB2M ZNF554 VHLL ZNF211
HSPA1A SLC71A2 DSG1 CHRM4 ACR SLCO1B1 TRIM24 ZNF707 CLNS1A H2BC3 ZNF16 CDH13 ZNF780B HAS1 ZNF655 TPTE ADAMDEC1 RNF148 RAB40B SRP19 NEDD4 ZZEF1 NHLH2 CAPN9 CES1
COPS8 MAP3K14 GABRQ FXR2 LIPE PSIP1 UBTF PAX8 RPS6KA3 BCL2L13 RIMS3 H2AC7 TANK MAPK14 MDFI NAT8 ZNF329 CFLAR XPR1 CACNA2D2 NFIB RHPN2 ILF3 APAF1 KDM3B
SLC35B4 IL1RN ZNF154 CD72 EFCAB11 RNF213 GSC KCNJ11 MRRF ZBTB3 RAX TRPM1 LILRA2 MAB21L2 SLC36A2 ANKRD49 SRPRA FBXO15 TBP PLK4 TAL1 ZNF610 LIG3 HSD3BP4 CCNL1
CLCNKB UBR2 RNF152 PLA2G6 OR52B2 TK1 FGD4 FKBP9 RDH5 SAFB UBAP2 CYP24A1 C11orf24 KLF13 MARCO SLC18B1 CYLD H2AC16 HOXC13 ATF6 CLASP1 ATPAF2 MAP3K21 ASMTL PPP1R16B
CNNM1 NPM1 IGFBP5 UBQLNL TERF1 VANGL1 ABCC3 ADHFE1 SLC30A8 INTS12 B3GNT2 FBXL19 EVPL ZNF12 NUMB UFC1 OR8S1 PIGR BTNL3 GDPD2 SLC15A2 OR4K17 PSMF1 ALS2CL UBL3
FRMPD2 NFATC3
